Top 500 up genes for SARS-CoV-2 infection in Rhesus macaques at Group 3 dose in Bronchoalveolar Lavage at 14 DPI from GSE156701
Homo sapiens, Enrichr library COVID-19 Related Gene Sets 2021

Study: GSE156701
Set type: gene sets from coronavirus studies: infection signatures, host interactors and screen hits
Resource: https://maayanlab.cloud/covid19/

Genes (473):
SS18, ERP27, ADCK1, NCOA4, FOXRED2, RBP1, A2M, CTSB, CA5B, CALCRL, HECTD3, ICOS, OGDH, GRAMD1B, EPHA1, GNS, NPC1, UPK3B, SIGLEC14, CYP2S1, CLCN6, LMF2, FPR3, CCKAR, SLC40A1,
VAC14, SPRY2, LPAR5, DERL3, NKX2-8, PLOD3, CLEC12B, CD28, RNF26, LHFPL2, LRRC61, ZP3, FANCI, VPS54, GZMB, KNTC1, CCKBR, C2, CAMK4, SPIN3, SLC19A1, SLC35F6, FUCA1, NREP, RRM2,
TGM4, APBA2, ABCC10, CTSD, TRIM47, CLCA2, YIF1B, TMED3, ERV3-1, DEPDC7, FASLG, NAGLU, HPSE, ERCC2, ALDH18A1, IL20RA, WNT2B, APOBEC3H, PITPNM2, ENPP2, CHST1, TMEM37, GRAP, SLC47A1, CREB3L1,
BAIAP3, GGCX, PLEKHM3, SELPLG, NLRP3, PCMTD2, C5AR1, TM7SF3, DACT3, MARCKSL1, CGA, CDH3, TCN2, UBQLN2, LRRC8C, GABRP, LRRN4, TYRO3, RTN4R, LAMB4, ZMAT3, MTPAP, AVIL, GIMAP8, IGLL5,
CSF1R, CYP2U1, GAA, NKG7, JAKMIP1, LANCL3, SCARB1, SEC23IP, CTPS1, RTP1, SLC16A1, CYTIP, COL15A1, MCOLN2, TMEM47, TTI1, CYBRD1, USP38, UBAC2, PRKCQ, GZMK, FER1L5, CLDN18, IL2RB, UCK2,
SLAMF6, EVC, PRTN3, OLFML3, GJB1, ZNF558, UBE2Q2, MAMDC2, GPR31, CCR2, CDYL2, ATP13A2, SLC25A10, ADRB3, HCN1, MKI67, UPK1B, TENM1, PLCL1, ALPL, TNFRSF21, ZNF846, ANAPC1, TPCN1, P2RY12,
HPS3, LRRC8D, GP2, NR2E1, SLC5A7, P2RY1, SLCO1A2, HAVCR2, HES6, GIT2, PLA2G2D, TXNDC5, GZMA, CD8A, TTC39A, APEH, VSIG4, SLC46A2, CDCA5, GJB2, RPS15A, PRR18, ABHD12, JAM3, TMEM86A,
SYT5, FOXN4, C3, SLC24A3, ULBP2, CCDC87, POLR1B, TOR3A, LILRA1, ARRDC3, TMEM26, CHST4, PIK3R5, DLG4, MYADM, ARAF, NCAM1, SPARC, TMEM62, CDC20, TACC3, NRP1, KCNJ1, TIGIT, KBTBD7,
SLC35A4, CENPT, TREM2, FYN, ADRA2A, CD180, NFAM1, TMEM135, GPRIN3, PPT2, CNGA4, ZNF225, TOP3B, FRMD8, KLHDC8B, WDR72, ADAMDEC1, MFSD12, SACK1D, CIMIP4, AZU1, S1PR5, DENND1C, MPEG1, CD247,
GPNMB, JAK3, ITGB7, SLFN5, STARD8, OR6B2, NNT, ADPGK, ATRN, LPO, PLA2G7, B3GNT9, SOAT1, BUB1, DNM1, CCNO, PIGO, ERLN, SLC38A7, TLR1, CPM, CDK5RAP1, MAST1, GPR171, SIGLEC1,
SERPINB7, CCR5, SLC44A1, MPO, SIRPB2, PTGIR, SCARB2, PADI2, SLC2A9, SLC37A2, ST8SIA4, PREP, MARS2, ZNF354C, SYNC, CD7, NRSN2, TSPAN4, SLC39A14, IFI44L, TPP1, ZNF417, TMEM117, GIPC2, LDHC,
TMT1A, NDST2, ASS1, ATP2C1, FAM171A1, AQP5, SAMD4A, CCNF, RACGAP1, C2CD5, MUC12, LPCAT3, ADAM9, STT3B, LRP11, AKR7A2, SLC2A5, ITGA2, TTC31, NUP205, TGFBR2, FBXO30, CHRNA1, ANKRD36, IL10RA,
FLT3, PPIL2, UBIAD1, HYAL4, DIAPH3, GANC, APOBEC3F, PPFIBP2, SH3RF3, PSAT1, MAFB, STARD13, IGSF1, ZNF426, IL16, RASGRP3, SUSD1, UNC5D, TDRD9, PRKCH, PALD1, ECM1, NPC1L1, MED16, EPHX3,
ZNF100, GALR2, TANGO6, KRABD1, MEGF9, EDIL3, EXD2, ZNF45, SLC29A3, PRPS2, RADIL, KIF7, DNASE2B, APOL2, ELMO1, PYHIN1, CMA1, THEMIS2, KLRC1, CYFIP1, SLC16A12, GINS1, LCK, CCR9, PLD3,
PRICKLE4, LAMP1, IRGC, DNASE2, PCYOX1L, CHRNA3, RDH16, AADAC, HGF, SMS, FANCC, USP30, FADS2, RNASE3, GIMAP4, SLC27A4, CLEC1B, IDH2, ACER2, LDLRAD3, SLC1A3, ZKSCAN7, GPR146, TTYH2, ABO,
APOBEC3G, ITGAD, NOS2, MX2, SIRPG, EOMES, TMEM184B, CPT1A, CD27, PCDHGA6, F13A1, GRN, PRF1, SLC43A1, SDC3, PADI3, ST6GAL1, NPTX2, PDPN, SFXN2, MPDZ, DSE, KLF8, SLC35G1, NCKIPSD,
FOXP3, TNFRSF11A, GHDC, GRAMD4, NUP160, VANGL2, P2RX1, PRR5, SEC24B, CDC20B, ABCC3, CMKLR1, ARHGAP22, FBXO41, CEACAM5, TSPAN8, SLC15A4, CNIH2, RGL1, CHST10, CXCR6, GIMAP6, SLC9A9, COCH, PIK3CG,
AKR1E2, TPCN2, KCNK13, PAQR8, ADAM10, OAS2, CXCR3, DNAJC1, SLC7A8, ELP3, FES, SGPL1, DLEU7, DLGAP5, FBXL18, TPBGL, TAS1R1, TRAIP, PDZRN3, GLE1, CRTAP, TMEM255A, IP6K3, GSTA5, ENTREP2,
GIMAP1-GIMAP5, SLC6A4, WIPI1, CCL5, SLC36A1, ITGA5, SGPP1, GNLY, SLC38A5, BLOC1S3, ASB2, PLBD2, DPP4, CHST12, SEC24D, APBA1, FUT2, DTL, GALNT7, NCKAP1L, PMEL, REC8, BCR
